Organism: Homo sapiens
Source: Harmonizome dataset HMDB Metabolites of Enzymes
Set type: metabolite
Association: protein-metabolite associations by manual literature curation
Measurement: association by literature curation

Genes (34):
APOA1, APOA4, APOA5, APOB, APOC3, APOE, CD36, CEL, CES1, CETP, CPT1A, CPT1B, CPT2, DGAT1, DGAT2, LIPA, LIPC, LIPE, LIPF, LIPG, LPL, MGLL, MOGAT1, MOGAT2, MOGAT3,
MTTP, P4HB, PLB1, PNLIP, PNLIPRP1, PNLIPRP2, PNPLA3, PNPLA4, SLC27A1

Gene set: TG(18:3(6Z,9Z,12Z)/18:3(9Z,12Z,15Z)/20:5(5Z,8Z,11Z,14Z,17Z))
Link: http://www.hmdb.ca/metabolites/HMDB53177
